Structure: prefollicle cell
Species: Drosophila melanogaster
Database: Alliance of Genome Resources curated wild-type expression
Description: Somatic cell of the germarium that differentiates from a follicle stem cell and can differentiate into a follicle cell.
Identifier: FBbt:00047835
Synonyms: pFC; pre-follicle cell; prefollicular cell
Parent terms: is a somatic cell of ovariole; part of germarium

Genes expressed here (5):
- cas (castor): (oogenesis, immunohistochemistry) PMID:27821494; (oogenesis, immunohistochemistry) PMID:27836963; 2 more
- eya (eyes absent): (adult stage, immunohistochemistry) PMID:27821494; (adult stage, immunohistochemistry) PMID:27836963; 2 more
- gro (groucho): (oogenesis, immunohistochemistry) PMID:27836963; (adult stage, immunohistochemistry) PMID:27836963
- ptc (patched): (adult stage, in situ reporter) PMID:25680813
- Six4 (Six4): (adult stage, immunohistochemistry) PMID:27836963; (oogenesis, immunohistochemistry) PMID:27836963
